Organism: Bos taurus
Source: Gene Ontology annotations
Aspect: biological process
Evidence codes: IBA biological aspect of ancestor

Genes annotated directly (1):
- PSMG1: involved in, IBA

GO term: proteasome core complex assembly
The aggregation, arrangement and bonding together of a mature, active 20S proteasome core particle complex that does not contain any regulatory particles.
Identifier: GO:0080129
Synonyms: 20S proteasome assembly
Parent terms: is a proteasome assembly
